# Cardiac cells, Multiple tissues

Organism: Mus musculus
Source: singleCellBase
Tissue: Multiple tissues

Markers, PMID 32855417 (5):
- Mtus2 (microtubule associated tumor suppressor candidate 2)
- Pdgfra (platelet derived growth factor receptor, alpha polypeptide)
- Isl1 (ISL1 transcription factor, LIM/homeodomain)
- Foxf1 (forkhead box F1)
- Vim (vimentin)

Subtypes: Cardiac outflow tract cells
Papers: Single cell transcriptomics identifies a signaling network coordinating endoderm and mesoderm diversification during foregut organogenesis
